# vitamin transport

Organism: Xenopus laevis
Source: Gene Ontology annotations
Aspect: biological process
Evidence codes: IEA electronic annotation

The directed movement of vitamins into, out of or within a cell, or between cells, by means of some agent such as a transporter or pore. A vitamin is one of a number of unrelated organic substances that occur in many foods in small amounts and that are necessary in trace amounts for the normal metabolic functioning of the body.

Genes annotated directly: acts upstream of or within, IEA (5):
gc.S slc19a1.L slc19a2.S slc19a3.2.L slc19a3.L

Further genes annotated to more specific terms (4):
scrt2.L, slc49a4.L, slc52a1.L, slc5a6.L

Identifier: GO:0051180
Parent terms: is a transport
Child terms with annotated genes: folic acid transport (1); thiamine transport (1); vitamin B6 transport (1); riboflavin transport (2); vitamin transmembrane transport (2)
